# autosomal recessive nonsyndromic deafness 84B

Organism: Danio rerio
Source: Alliance of Genome Resources disease annotations
Evidence codes: IEA electronic annotation

An autosomal recessive nonsyndromic deafness that has material basis in mutation in the OTOGL gene on chromosome 12q21.

Associated genes (1):
- otogl (otogelin-like): implicated via orthology, IEA based on OTOGL (Hsa)

Identifier: DOID:0110530
Synonyms: autosomal recessive deafness 84B; AUTOSOMAL RECESSIVE NONSYNDROMIC HEARING LOSS 84B; DFNB84B; OTOGL-related condition; OTOGL-RELATED DISORDERS
Parent terms: is a autosomal recessive nonsyndromic deafness
